Organism: Homo sapiens
Source: Enrichr library Virus-Host PPI P-HIPSTer 2020
Set type: human proteins that interact, or are predicted to interact, with a virus or viral protein
Resource: http://phipster.org/

Genes (31):
ABI1, ABI2, APP, B2M, BAG3, BAIAP2L1, BCAR1, CD8A, CHRNB1, DIAPH1, ESR1, EZR, FASLG, FMNL1, GRB2, HSPA4, MACF1, MSN, NPM1, PFAS, PLEC, RAD23B, RPL35, SPTA1, SPTAN1,
SPTBN1, SPTBN5, SRC, SRPK2, STAT1, STAT3

Gene set: Human coronavirus OC43 nsp5 (gene: orf1ab)
